# HOXC10 (homeobox C10)

Organism: Homo sapiens
Source: ChEA3 tissue library, liver
Content: genes co-expressed with the factor in samples of this tissue

Co-expressed genes (300):
HOXC11, HOXC13, HOXC9, HOXC6, HOXC5, FOXL2, TEX36, MYO10, BEGAIN, HCN2, SLC7A5, IGFL1P1, TRIP13, SIX2, SH3GL2, CALHM3, MYO1E, CCT5, SHISAL1, FAM81A, FOXE1, DLX4, EIF1P4, GPR156, FTSJ1,
CRTC3, JPH3, KIAA1549, RP11-810P12.1, HUWE1, FOXN1, KCNJ12, GBX2, LRFN4, DMRTA2, FBXL16, LY6K, EEF1A2, CCN5, SET, CD55, BASP1, SPMAP2, KIF26A, PODXL2, SPINK13, MPP2, HMX3, CIZ1, TKT,
SMC1A, LLNLR-271C9.1, YBX1, NYAP2, FOLR1, FOXL2NB, FOXM1, HNRNPA1P38, TCOF1, GLP2R, C5orf34, NUP188, SPDL1, SLC6A7, CDC6, LRP8, CTC-295J13.3, NCOR2, NSUN2, SLC16A6, CCDC166, AC016717.1, NKD2, TRABD2A, ICE1,
WNT10B, HPDL, HOXC8, MCM2, RAD21, NCAPD2, PKN3, SBK3, CHRM4, RNF182, MCIDAS, PLCD3, PASD1, OR51B4, CREG2, CAD, LDHB, LMO1, CLPTM1L, MGAT5B, SNRNP200, NPM1P9, RP11-546B8.6, RNF212, COL6A4P1,
PLP2, CHRNA9, RP1-290F12.3, OR2Z1, PRRC2B, NUP160, GTF2IRD1, PRSS21, ALPP, KCNJ18, AHRR, UHRF1, ADPRHL1, ZNF860, RPL7P3, CHAF1A, TINCR, SLC12A3, CDK5R2, DROSHA, GRIN2D, RP11-373E16.1, TLX3, ANKRD13B, SPINK5,
EXOSC2, KLHL35, PRPF8, RFWD3, ADCY3, CEP72, SIM2, RIBC2, AVPR2, CDKN2A, MFSD12, CEP55, NPM1, IQGAP1, RRM1, CITED1, KCNK15, NONO, MMP17, RARG, CBX2, RP1-258N20.3, NBL1, GART, KLF17,
KIF18B, CDK16, CHD3, PRICKLE3, MAML1, ELF4, PIK3C2B, RIMS4, N4BP3, SPINK6, DYNC2I2, RACGAP1, MN1, ZMYND19, PPM1G, L1CAM, KRT9, TBX1, HR, HOXC4, OR51B3P, RPL8, IMPDH1, KRT80, TMEM250,
EN2, SMIM45, RP11-666O2.4, PDGFRB, AK4P3, POLA1, TBC1D28, MYPN, NETO2, ADARB1, TONSL, ARHGAP39, PGAM5, RHOV, AVPI1, CCT8, A4GALT, STXBP1, DPY19L2P5, CTD-2228K2.2, DDX23, NCAPG2, PSMC3IP, HOXA13, ART1,
TSR1, MYBL2, GTF3C4, PITPNM1, HMG20B, ABL1, RPL12, PKM, ANLN, HNRNPAB, ASF1B, KRT81, RABL6, PFKM, INCENP, DRGX, SSRP1, DBF4B, OLR1, DYNC1H1, AE000658.25, RAB35, RAN, CDR2L, POLR2A,
ITPR1, DLX3, AC024162.2, PITX1, RP11-428O23.1, HDAC1, TSSK5P, RP11-622C24.1, NELFB, LIMA1, IRAK1, CDC45, RRP1B, SLC6A6, NOP2, GAL, HORMAD1, CDC25B, WBP11, CCDC92B, IPO7, PLEC, BTBD3, NUP210, RPL35,
NME2, MNX1, ELK1, C20orf141, BCOR, PPP1R26, EIF2S3, GPR173, RP6-24A23.6, RASSF8, COX4I1P2, LHX5, HNRNPA1P33, ALPG, GLE1, TIMELESS, STIP1, GEMIN4, GOLGA8UP, SLC38A1, NUP155, GCN1, CELSR3, BSG, EIF5A,
OR51B8P, AP000705.6, FOXC1, IRS4, MCM3, OR51B2, ANKLE2, ENTR1, CTD-2571E19.3, PLXND1, BRPF1, RAET1K, EYA4, RPS2P5, NPTX1, BZW2, RP11-157J24.1, IGF1R, RIMKLB, SLCO4A1, DHX37, MSLNL, CHAF1B, SNRPA1, PHF19
